Set: S100A4
Organism: Homo sapiens
Source: Harmonizome dataset MSigDB Cancer Gene Co-expression Modules
Set type: co-expressed gene
Association: gene-gene associations by co-expression of genes across collections of microarray samples
Measurement: gene expression by microarray or RNA-seq
S100 calcium binding protein A4. The protein encoded by this gene is a member of the S100 family of proteins containing 2 EF-hand calcium-binding motifs. S100 proteins are localized in the cytoplasm and/or nucleus of a wide range of cells, and involved in the regulation of a number of cellular processes such as cell cycle progression and differentiation. S100 genes include at least 13 members which are located as a cluster on chromosome 1q21. This protein may function in motility, invasion, and tubulin polymerization. Chromosomal rearrangements and altered expression of this gene have been implicated in tumor metastasis. Multiple alternatively spliced variants, encoding the same protein, have been identified. [provided by RefSeq, Jul 2008] (NCBI Entrez Gene Database, 6275)
Link: http://www.broadinstitute.org/gsea/msigdb/cards/GNF2_S100A4

Genes (47):
DPEP2, CFP, TBXAS1, CPVL, COTL1, PSTPIP1, PECAM1, S100A4, LILRB3, NCF2, HCK, THEMIS2, LILRA2, ITGB2, TYMP, MCL1, MYO1F, DOK2, LILRA1, ARRB2, TNFSF10, STXBP2, LST1, APOBEC3A, CASP1,
AIF1, TMEM127, PILRA, CCR1, RGS2, RIN3, SH3BGRL3, FGR, GMIP, FCER1G, NOD2, FCN1, IGSF6, PYCARD, TCIRG1, TYROBP, TNFRSF1B, HSD17B11, LILRB2, FGL2, CLEC4A, GLRX
